GO term: TIR domain binding
Species: Sus scrofa
Database: Gene Ontology annotations
Description: Binding to a Toll-Interleukin receptor (TIR) domain of a protein. The TIR domain is an intracellular 200 residue domain that is found in the Toll protein, the interleukin-1 receptor (IL-1R), and MyD88; it contains three highly-conserved regions, and mediates protein-protein interactions between the Toll-like receptors (TLRs) and signal-transduction components.
Identifier: GO:0070976
Synonyms: Toll-Interleukin receptor domain binding
Parent terms: is a protein domain specific binding
Aspect: molecular function
Evidence codes: IEA electronic annotation

Genes annotated directly (1):
- MYD88 (MYD88 innate immune signal transduction adaptor): enables, IEA
